Organism: Homo sapiens
Source: UniBind robust binding sites (part 3 of 6)
Method: ChIP-seq peaks with a well-placed motif match, within 1000 bases of a transcription start site; from most of the collection's experiments

Genes with a site, most supported first, continued:
SLC22A3, AGPAT4, PACRG, PRKN, SFT2D1, LOC100289495, RPS6KA2, UNC93A, ENSG00000289838, WDR27, C6orf120, ENSG00000285733, PSMB1, TBP, PDCD2, DNAAF5, PRKAR1B, GPR146, TMEM184A, AC092428.1, AP5Z1, ZNF853, C1GALT1, RPA3, UMAD1,
ENSG00000283549, PHF14, ANKMY2, LOC105375170, LOC101927609, ITGB8, TOMM7, ENSG00000286703, NUP42, MALSU1, IGF2BP3, CCDC126, CBX3, HNRNPA2B1, SNX10-AS1, SKAP2, ENSG00000253552, TAX1BP1, TAX1BP1-AS1, ENSG00000227014, MIR550A1, MIR550B1, ENSG00000196295, GARS1, MINDY4,
ELMO1, SFRP4, EPDR1, VPS41, ENSG00000188185, ENSG00000259826, CDK13, INHBA, ENSG00000290065, COA1, DDX56, PPIA, FASTKD4, UPP1, SEC61G, SEC61G-DT, VOPP1, SUMF2, CHCHD2, ZNF273, ERV3-1, ENSG00000282381, ZNF92, ASL, CRCP,
ENSG00000290090, KCTD7, ENSG00000284461, LOC100996437, ENSG00000289015, RABGEF1, AC027644.3, TMEM248, TYW1B, NSUN5, BAZ1B, ENSG00000225969, CLDN4, RHBDD2, STYXL1, MDH2, HSPB1, ENSG00000289059, YWHAG, GSAP, PTPN12, AC003988.1, DMTF1, DMTF1-AS1, TMEM243,
DBF4, SLC25A40, SRI, ENSG00000105793, ENSG00000280440, CLDN12, ENSG00000273299, FZD1, MTERF1, LOC112267986, AKAP9, ANKIB1, KRIT1, ENSG00000285953, ENSG00000289027, TMBIM7P, CDK6-AS1, SAMD9, SEM1, CCZ1P1, ENSG00000284707, TECPR1, BAIAP2L1, ARPC1A, ENSG00000284292,
LOC105375421, ZNF394, ZKSCAN5, ZNF655, ENSG00000272647, ZSCAN25, LAMTOR4, ENSG00000288976, ZCWPW1, MEPCE, PPP1R35, PPP1R35-AS1, TSC22D4, LRCH4, FBXO24, MUC12-AS1, TRIM56, SERPINE1, FIS1, AC005086.2, SH2B2, PRKRIP1, ORAI2, AC073517.1, FBXL13,
ARMC10, PMPCB, DNAJC2, PSMC2, ENSG00000235354, ENSG00000228393, SRPK2, RINT1, SYPL1, BCAP29, AC004839.2, CBLL1, CBLL1-AS1, PNPLA8, DNAJB9, THAP5, DOCK4, ZNF277, IFRD1, SAMTOR, LSM8, ING3, IQUB, POT1, ENSG00000224897,
ZNF800, GCC1, SND1, ENSG00000240790, CALU, ATP6V1F, FLNC-AS1, TNPO3, TPI1P2, STRIP2, ZC3HC1, TMEM209, SSMEM1, LINC-PINT, EXOC4, SLC35B4, ENSG00000273297, AKR1B10, AGBL3, CYREN, AC083862.3, CNOT4, STMP1, AC015987.1, MTPN,
TRIM24, ATP6V0A4, ZC3HAV1L, ZC3HAV1, IFT56, UBN2, LUC7L2, TBXAS1, RNU1-58P, MKRN1, NDUFB2, NDUFB2-AS1, MRPS33, CASP2, ENSG00000231840, TCAF1, ENSG00000286171, AC073140.2, RNY4, ZNF398, ACTR3C, LRRC61, ENSG00000188707, ABCB8, CDK5,
SLC4A2, LOC128092247, CHPF2, LINC01003, ENSG00000214106, PAXIP1, PAXIP1-DT, LMBR1, NOM1, MNX1, DNAJB6, PRAG1, ERI1, ENSG00000248538, TNKS, ENSG00000253695, PINX1, MTMR9, AF131216.4, FDFT1, CTSB, PCM1, ASAH1, ENSG00000245281, NAT1,
CSGALNACT1, NPM2, HR, POLR3D, MIR320A, PDLIM2, CCAR2, BIN3, EGR3, RHOBTB2, TNFRSF10B, CHILL1, TNFRSF10D, TNFRSF10A, TNFRSF10A-DT, AC100861.2, CHMP7, ADAM28, DOCK5, ENSG00000287185, MIR6876, TRIM35, PTK2B, CCDC25, RNU6-1276P,
ELP3, FBXO16, INTS9, HMBOX1, KIF13B, MIR3148, UBXN8, WRN, PURG, NRG1, POFUT3, MAK16, TTI2, SNORD13, AC124067.4, AC137579.2, ERLIN2, LOC102723701, PLPBP, BRF2, EIF4EBP1, ASH2L, BAG4, LSM1, NSD3,
AC087623.2, LETM2, AC069120.1, PLEKHA2, ADAM9, TM2D2, GOLGA7, GINS4, AP3M2, IKBKB, IKBKB-DT, POLB, SLC20A2, SMIM19, THAP1, ENSG00000286837, FNTA, HGSNAT, SPIDR, ENSG00000290028, ENSG00000253330, SNAI2, ENSG00000288761, AC013701.2, SNTG1,
AC064807.2, RB1CC1, ENSG00000288818, ATP6V1H, RGS20, TCEA1, LYPLA1, TGS1, TMEM68, LYN, RPS20, SNORD54, ENSG00000253603, CHCHD7, UBXN2B, SDCBP, NSMAF, AC068389.1, ASPH, MIR4470, YTHDF3, ENSG00000270673, AC084082.1, MYBL1, VCPIP1,
C8orf44-SGK3, ARFGEF1, ARFGEF1-DT, TRAM1, LACTB2-AS1, LACTB2, XKR9, ENSG00000285579, TERF1, RDH10, RDH10-AS1, STAU2, ELOC, LY96, GDAP1, AC103952.1, HNF4G, PEX2, ENSG00000288756, ZC2HC1A, ENSG00000286675, LINC01607, LOC124901966, ZBTB10, AC009812.1,
IMPA1, CHMP4C, LRRCC1, CA13, ENSG00000258256, RMDN1, OSGIN2, NBN, DECR1, PIP4P2, TRIQK, RBM12B, RBM12B-DT, RBM12B-AS1, TMEM67, FSBP, VIRMA, VIRMA-DT, ENSG00000261437, DPY19L4, INTS8, CCNE2, NDUFAF6, CFAP418, CFAP418-AS1,
RPL30, ENSG00000288752, POP1, RIDA, NIPAL2, STK3, OSR2, AC016877.3, VPS13B, VPS13B-DT, COX6C, AC105328.1, RNF19A, PABPC1, YWHAZ, ENSG00000202360, ZNF706, RRM2B, ENSG00000246263, UBR5, LOC101927245, AZIN1, ENSG00000253320, ENSG00000289653, FZD6,
LOC105369147, CTHRC1, SLC25A32, DCAF13, EBAG9, EBAG9UORF, SYBU, ENSG00000248050, EIF3H, MED30, MAL2, CCN3, TAF2, AP005717.2, DSCC1, MTBP, MRPL13, AC016405.2, DERL1, AC068228.3, C8orf76, ATAD2, NTAQ1, FBXO32, LOC101927588,
NDUFB9, TATDN1, ZNF572, ENSG00000253111, LINC02964, ENSG00000253438, PCAT2, CASC11, PVT1, MIR1204, CYRIB, ENSG00000253720, ASAP1, DNAAF11, NDRG1, ST3GAL1, ENSG00000261220, ENSG00000289050, LOC101927822, AC083843.2, ENSG00000289405, TRAPPC9, ENSG00000280326, PTK2, DENND3-AS1,
SLC45A4, PLEC, PARP10, EXOSC4, AC109322.1, ENSG00000290230, MAF1, HGH1, CPSF1, AC233992.3, VPS28, ZNF34, RPL8, MIR6850, COMMD5, ZNF250, ZNF252P-AS1, ZNF252P, KANK1, SMARCA2, PUM3, ENSG00000289552, RFX3, ENSG00000232104, ENSG00000288963,
PLPP6, SPATA6L, CDC37L1, CDC37L1-DT, JAK2, GLDC, MAHAC, DMAC1, NFIB, SNAPC3, PSIP1, SAXO1, RRAGA, RPS6, MLLT3, KLHL9, MTAP, ENSG00000264545, CDKN2A, ENSG00000277653, AL451137.2, CAAP1, IFT74, PLAA, RIGI,
APTX, DNAJA1, CHMP5, BAG1, NOL6, UBE2R2, NUDT2, KIF24, DNAI1, FAM219A, RPP25L, IL11RA, ENSG00000288583, PIGO, PIGO-AS1, ATOSB, UNC13B, CCDC107, RMRP, CREB3, TLN1, MIR6853, AL133410.2, CLTA, ZCCHC7,
LOC105376034, TOMM5, ENSG00000256966, TRMT10B, EXOSC3, ENSG00000291061, KLF9, ZFAND5, LOC101927234, TRPM6, NMRK1, OSTF1, H3P32, GCNT1, PSAT1, IDNK, UBQLN1, UBQLN1-AS1, QNG1, NAA35, TUT7, AL353752.2, CKS2, SECISBP2, ENSG00000289123,
CENPP, NOL8, IPPK, FAM120AOS, PHF2, MIRLET7A1HG, ZNF169, LINC02603, ENSG00000158169, PTCH1, ERCC6L2-AS1, ERCC6L2, CDC14B, NANS, TBC1D2, ERP44, INVS, ZNF189, MRPL50, PGAP4, RNF20, CT70, FKTN, FKTN-AS1, RAD23B,
TMEM245, TXN, SUSD1, ENSG00000225513, PTBP3, INIP, FKBP15, SLC31A1, PRPF4, CDC26, HDHD3, ALAD, RGS3, AL138895.1, WHRN, FBXW2, B3GALT9, PSMD5, CNTRL, GSN, STOM, LOC102723324, DAB2IP, RBM18, MRRF,
LOC613206, PSMB7, NR6A1, RPL35, ARPC5L, GOLGA1, RABEPK, GAPVD1, MAPKAP1, ZNF79, RPL12, LRSAM1, NIBAN2, STXBP1, TTC16, PTRH1, CDK9, MIR3960, MIR2861, FPGS, DPM2, LCN2, GOLGA2, SWI5, TRUB2,
COQ4, URM1, ODF2, SET, ENSG00000234705, ZDHHC12, ENSG00000223478, SPOUT1, LRRC8A, KYAT1, PTPA, AL161785.2, ENSG00000204055, LINC01503, LOC105376292, TOR1A, ENSG00000288956, ENSG00000288924, GPR107, ENSG00000289226, ASS1, FUBP3, ABL1, LOC128092248, FIBCD1,
NUP214, TTF1, AL445645.1, GTF3C5, LOC105376306, RNU6ATAC, UBAC1, AGPAT2, TPRN, RNF229, TOR4A, BX255925.4, PNPLA7, ENSG00000283411, ARSL, STS, PUDP, MIR4767, OFD1, TRAPPC2, GEMIN8, PIGA, AP1S2, CTPS2, SYAP1,
PHKA2, ENSG00000286724, SH3KBP1, RPS6KA3, SMS, PRDX4, SAT1, LOC127933115, KLHL15, EIF2S3, GK, PRRG1, ENSG00000250349, RPGR, ENSG00000238123, ENSG00000289570, BCOR, LINC03099, CXorf38, MED14, ENSG00000234636, USP9X, DDX3X, FUNDC1, ENSG00000270069,
KRABD4, ZNF674-AS1, ZNF674, NDUFB11, RBM10, UBA1, USP11, ZNF41, ENSG00000196741, TIMP1, UXT, UXT-AS1, ZNF81, ZNF182, SPACA5, FTSJ1, TBC1D25, RBM3, AC115618.1, HDAC6, SLC35A2, PIM2, OTUD5, ENSG00000288908, WDR45,
ENSG00000288053, PRICKLE3, KANTR, AL591212.1, KDM5C, PHF8, FAM120C, GNL3L, APEX2, VCF2, MAGEH1, MIR4536-2, MIR4536-1, UBQLN2, SPIN3, SPIN2B, AL022157.1, FAAH2, SPIN4, ARHGEF9, LAS1L, OPHN1, YIPF6, ENSG00000289038, EFNB1,
PJA1, IGBP1, KIF4A, PDZD11, DLG3, DLG3-AS1, SNX12, NONO, TAF1, RPS4X, CITED1, HDAC8, ENSG00000285547, RN7SL648P, FTX, ENSG00000277922, RLIM, UPRT, ABCB7, MAGT1, PGK1, ATP7A, ENSG00000248503, CHM, DIAPH2,
CSTF2, TRMT2B, BTK, RPL36A, RPL36A-HNRNPH2, GLA, HNRNPH2, ARMCX3, ENSG00000228275, ARMCX5, ARMCX5-GPRASP2, TCEAL8, LL0XNC01-250H12.3, MORF4L2, ENSG00000231154, SLC25A53, FAM199X, RADX, RNF128, PRPS1, COL4A6, NXT2, ACSL4, TMEM164, ALG13,
PLS3, SLC6A14, WDR44, IL13RA1, LONRF3, STEEP1, NKRF, SEPTIN6, ENSG00000279601, RPL39, LOC107985694, UPF3B, RNF113A, NDUFA1, NKAP, ENSG00000282933, ZBTB33, CUL4B, MCTS1, C1GALT1C1, MEMO1P4, XIAP, ZDHHC9, UTP14A, AIFM1,
AL139234.1, ZNF280C, SLC25A14, RBMX2, FIRRE, STK26, RAP2C, RAP2C-AS1, MBNL3, PHF6, PABIR3, PABIR2, ZNF449, ZNF75D, MMGT1, SLC9A6, ENSG00000291054, ATP11C, EOLA1, ENSG00000241489, EOLA1-DT, TMEM185A, MTMR1, NSDHL, CETN2,
BCAP31, ENSG00000232725, IDH3G, SSR4, IRAK1, MIR718, RPL10, AC245140.2, DNASE1L1, IKBKG, G6PD, CMC4, BRCC3, MTCP1, VBP1, SPRY3, RPS4Y1, AC006040.1, PRKY, ENSG00000286448, LINC01409, ENSG00000291215, ENSG00000225880, LINC01128, ENSG00000230021,
ENSG00000288531, ENSG00000272438, NOC2L, PLEKHN1, ISG15, HES4, AL645608.1, AGRN, RNF223, MIR200B, MIR429, MIR200A, AL390719.2, TTLL10, UBE2J2, SCNN1D, PUSL1, INTS11, CPTP, DVL1, MXRA8, CCNL2, MRPL20-AS1, ANKRD65, SSU72,
SSU72-AS1, FNDC10, ENSG00000286989, SLC35E2B, ENSG00000290854, GNB1, ENSG00000233542, AL590822.1, PEX10, ENSG00000289610, PRXL2B, MMEL1-AS1, AL008733.1, MEGF6, GFOD3P, LRRC47, NPHP4, ENSG00000285629, RPL22, ICMT-DT, ACOT7, ESPN, AL031848.1, NOL9, TAS1R1,
ZBTB48, PHF13, KLHL21, THAP3, RNU1-8P, ENSG00000238290, ENSG00000232912, ENO1, ENO1-AS1, ENSG00000232208, H6PD, TMEM201, PIK3CD, CTNNBIP1, KIF1B, PEX14, UBIAD1, MAD2L2, AGTRAP, MTHFR, CLCN6, ENSG00000276470, RNU5E-1, AL021155.5, MIIP,
KAZN, EFHD2, LOC124903852, CASP9, AL121992.2, PLEKHM2, TMEM82, ENSG00000224459, UQCRHL, ZBTB17, AL451042.1, ENSG00000291077, FBXO42, NBPF1, LOC107985101, LOC105376805, RNU1-2, ENSG00000286898, ENSG00000288636, LINC02783, AL590644.1, PADI3, ENSG00000230035, ENSG00000240490, CAPZB,
RNF186, PLA2G2E, PLA2G2C, LOC124903871, CDA, KIF17, AL031005.2, ECE1, ALPL, USP48, ZBTB40, KDM1A, TEX46, HTR1D, HNRNPR, ZNF436, ZNF436-AS1, ELOA, HMGCL, AL590609.3, CNR2, H3P1, ENSG00000232298, STPG1, NCMAP,
ENSG00000264443, RPL26P8, SRRM1, AL445648.1, CLIC4, ENSG00000284657, ENSG00000259984, LDLRAP1, SELENON, MTFR1L, AL020996.1, AUNIP, AL033528.2, ENSG00000223624, PAFAH2, EXTL1, PDIK1L, ZNF593, C1orf232, CNKSR1, CATSPER4, ZPLD2P, CEP85, RPS6KA1, ARID1A,
ENSG00000290006, NR0B2, KDF1, OSTCP2, SLC9A1, ENSG00000231207, WASF2, AHDC1, STX12, AL020997.2, THEMIS2, SMPDL3B, XKR8, AL512288.1, PTAFR, DNAJC8, SESN2, ENSG00000231468, SNHG12, SNORA44, SNORA16A, AL360012.1, RNU11, AL357500.1, MECR,
AC092265.1, LAPTM5, PUM1, EEF1A1P46, PEF1, ENSG00000235790, AC114488.3, COL16A1, AL354919.2, AL136115.2, AL136115.1, PTP4A2, LOC128031832, KHDRBS1, AL445248.1, KPNA6, CCDC28B, IQCC, ENSG00000224066, MTMR9LP, ENSG00000290045, HDAC1, BSDC1, ZBTB8A, AC114489.1,
NHSL3, RNF19B, AK2, TRIM62, PHC2, ENSG00000233246, AC099565.1, GJB4, GJB3, ZMYM6, ZMYM1, ENSG00000271741, SFPQ, ZMYM4, CFAP97P1, AGO3, AL139286.2, THRAP3, AL591845.1, LSM10, OSCP1, AL596257.1, MIR6732, MEAF6, SNIP1,
DNALI1, ENSG00000237749, EPHA10, UTP11, ENSG00000273637, ENSG00000235549, AKIRIN1, RNA5SP44, PPIE, BMP8B, LOC101929536, LOC130932201, LINC02811, MFSD2A, ZMPSTE24, ENSG00000259943, ENSG00000290111, ZFP69B, ZFP69B-DT, RIMS3, AC119677.1, CTPS1, SCMH1, AC093151.8, ENSG00000204060,
ENSG00000228776, RIMKLA, YBX1, ENSG00000285728, ERMAP, SVBP, ZNF691, ZNF691-DT, ATP6V0CP4, AC099795.1, RNU6-880P, TMEM125, C1orf210, CDC20, CDC20-DT, ELOVL1, ENSG00000288772, HYI, HYI-AS1, PTPRF, ST3GAL3, ENSG00000236200, ARTN, B4GALT2, DMAP1,
MIR5584, TMEM53, ARMH1, RNU5F-1, RNU5D-1, KIF2C, RPS8, AL592166.1, SNORD55, DYNLT4, BTBD19, ENSG00000290041, EIF2B3, LINC01144, TESK2, ENSG00000288208, NASP, ENSG00000289407, GPBP1L1, MAST2, RAD54L, CYP4A44P, PDZK1IP1, FOXD2, SLC5A9,
LINC02808, ENSG00000290102, LINC01562, TTC39A-AS1, TTC39A, OSBPL9, NRDC, RNA5SP48, BTF3L4, ZYG11A, ECHDC2, CZIB, CZIB-DT, IFT25, LRRC42, HNRNPA3P12, CDCP2, MRPL37, CYB5R5, ACOT11, TTC22, AC096536.3, DHCR24, AC096536.2, ENSG00000199831,
ENSG00000260971, LINC01767, PLPP3, RPL23AP85, PRKAA2, FYB2, C8B, TACSTD2, LOC101926907, ENSG00000290013, AL136985.2, LINC02777, FGGY, HSD52, CYP2J2, ENSG00000238242, LINC01748, LOC101926964, NFIA-AS1, USP1, MIR6068, ROR1, ENSG00000228056, ROR1-AS1, CACHD1,
RAVER2, PDE4B, SLC35D1, IL23R, GNG12-AS1, GNG12, WLS, DEPDC1-AS1, AL035412.1, AL513166.1, ERICH3, ENSG00000230863, MIR7156, AK5, ZZZ3, FUBP1, DNAJB4, AC103591.3, GIPC2, MGC27382, IFI44L, IFI44, ADGRL2, LINC01361, ENSG00000271576,
LOC124904808, SAMD13, SPATA1, GNG5, MCOLN2, DNAI3, C1orf52, BCL10, ENSG00000223653, DDAH1, AC092807.2, ZNHIT6, ODF2L, CLCA4, HS2ST1, SELENOF, ENSG00000267561, ENSG00000270507, PKN2, PKN2-AS1, ENSG00000235308, KYAT3, RBMXL1, GBP3, GBP1,
GBP4, AC099063.4, GBP6, LRRC8C, LRRC8C-DT, ENSG00000271949, RN7SKP272, ZNF326, ENSG00000228175, HFM1, CDC7, RN7SL653P, TGFBR3, GFI1, H3P3, MTF2, MIR760, AL049796.1, GCLM, ENSG00000178596, LOC124905716, ABCD3, F3, ENSG00000288736, CNN3,
AL683887.1, DPYD-AS2, DPYD, BX005019.1, PALMD, SLC71A1, ENSG00000288826, AL589990.1, AC104506.1, DPH5, DPH5-DT, LOC124900440, S1PR1, NTNG1, ENSG00000289612, MIR7852, VAV3, VAV3-AS1, HENMT1, AL160171.1, PRPF38B, ENSG00000290126, GPSM2, WDR47, AL356488.2,
SCARNA2, MYBPHL, CYB561D1, AMIGO1, AL355310.3, AL355310.1, GNAT2, GSTM4, CSF1, AHCYL1, KCNC4-DT, SLC16A4, LAMTOR5-AS1, KCNA2, DENND2D, CHIAP2, CIMAP3, RNU6-792P, LOC101928718, DDX20, KCND3, WNT2B, ST7L, ENSG00000261595, TAFA3,
PTPN22, BCL2L15, ENSG00000225650, TRIM33, CSDE1, SIKE1, LINC01649, MAB21L3, LINC01779, ATP1A1, AL390066.2, CD58, TTF2, CD101-AS1, TRIM45, VTCN1, TENT5C, TENT5C-DT, SPAG17, LOC105378930, LOC105378933, AL139420.2, NOTCH2, NBPF8, RNVU1-4,
SRGAP2C, RUMY2, RNVU1-17, RNVU1-15, RNVU1-26, ENSG00000290121, RNVU1-2A, NBPF20, PDZK1, NUDT17, PIAS3, ENSG00000289565, LIX1L, HJV, LOC124904613, LOC124904634, NBPF12, RNVU1-8, FMO5, CHD1L, BCL9, LOC128071544, ACP6, NBPF11, RNVU1-2,
MIR6077, RNVU1-3, ENSG00000274020, ENSG00000280649, ENSG00000285062, RNVU1-24, ENSG00000274265, ENSG00000289614, H2BC18, H3C13, H2BC20P, ENSG00000290792, SV2A, OTUD7B, PRPF3, ECM1, ADAMTSL4, MIR4257, ENSG00000203804, RN7SL600P, ENSG00000253047, ENSA, LOC112268239, ARNT, CERS2,
ANXA9, PRUNE1, C1orf56, GABPB2, SEMA6C, ENSG00000289288, PIP5K1A, PI4KB, AL391069.3, RFX5, RFX5-AS1, POGZ, CGN, AL589765.1, MRPL9, OAZ3, AL589765.4, TDRKH, TDRKH-AS1, RORC, C2CD4D, ENSG00000234614, AL450992.1, S100A11, FLG-AS1,
IVL, SPRR1A, SPRR3, SPRR1B, S100A9, S100A5, S100A4, S100A14, CHTOP, ENSG00000271853, AL162258.2, SNAPIN, ILF2, NPR1, SLC27A3, ENSG00000289935, CRTC2, AL358472.4, AL358472.3, CREB3L4, JTB, JTB-DT, RN7SL431P, MIR190B, AQP10,
ATP8B2, CHRNB2, LOC107985206, KCNN3, PYGO2, ENSG00000271380, SHC1, CKS1B, MIR4258, ZBTB7B, SLC50A1, ENSG00000273088, MUC1, THBS3, MTX1, GBA1, SCAMP3, CLK2, PKLR, FDPS, ARHGEF2-AS2, LOC105371729, SSR2, LAMTOR2, RAB25,
MEX3A, SEMA4A, TSACC, CCT3, MIR9-1HG, ENSG00000288835, NES, HDGF, PRCC, AL590666.5, NTRK1, ARHGEF11, ENSG00000286005, FCRL3, FCRL2, KIRREL1, IFI16, OR10J6P, DUSP23, ENSG00000290105, ENSG00000279430, KCNJ9, DCAF8-DT, PEX19, VANGL2,
ITLN1, TSTD1, ENSG00000270149, ARHGAP30, ENSG00000228917, NECTIN4, KLHDC9, DEDD, USP21, AL590714.1, MIR5187, SDHC, CFAP126, ENSG00000288670, ENSG00000289141, FCRLB, ATF6, ATF6-DT, OLFML2B, NOS1AP, C1orf226, SH2D1B, RGS4, RGS5-AS1, PBX1-AS1,
LRRC52-AS1, AL356441.1, MGST3, ALDH9A1, ENSG00000215838, UCK2, AL358115.1, FAM78B, TADA1, STYXL2, RPS17P6, MPZL1, MPC2, DCAF6, RPL34P1, SFT2D2, ENSG00000227722, LOC101928565, AL031726.2, LOC101928596, ENSG00000285622, CCDC181, ENSG00000288139, KIFAP3, MYOCOS,
VAMP4, RNU6-693P, Z97198.1, AL022310.1, TNFSF4, PRDX6, PRDX6-AS1, AL139142.1, ZBTB37, GAS5, SERPINC1, RABGAP1L, RABGAP1L-DT, ENSG00000289425, KIAA0040, CRYZL2P-SEC16B, RASAL2, SNORA63, ENSG00000289432, FAM20B, AL353708.1, ENSG00000230124, XPR1, KIAA1614, KIAA1614-AS1,
AL162431.1, AL355482.2, ENSG00000232096, GLUL, RGS16, NPL, LAMC2, NCF2, ENSG00000289099, TSEN15, C1orf21, C1orf21-DT, AL078645.1, RNU7-13P, NIBAN1, RNF2, ENSG00000238061, HMCN1, PDC-AS1, PTGS2, ENSG00000273129, PLA2G4A, ENSG00000235083, BRINP3, BRINP3-DT,
AL136987.1, RGS2, RO60, UCHL5, GLRX2, CDC73, B3GALT2, KCNT2, CFH, ENSG00000289697, ZBTB41, LHX9, NEK7, AC105941.1, NR5A2, LINC00862, AC104461.1, KIF21B, AL358473.1, ASCL5, ENSG00000286600, LAD1, AC119427.1, ENSG00000223396, NAV1,
IPO9, IPO9-AS1, SHISA4, LGR6, UBE2T, KDM5B, ENSG00000228288, AC098934.4, KLHL12, TMEM183A, ADORA1, ENSG00000224671, BTG2-DT, AL592146.2, AL592146.1, REN, GOLT1A, PIK3C2B, LRRN2, RBBP5, DSTYK, NUAK2, MIR135B, LEMD1-DT, BLACAT1,
SLC45A3, SLC41A1, ENSG00000286619, PM20D1, RUMY1, SRGAP2, AC244034.2, EIF2D, MAPKAPK2, IL10, IL19, ENSG00000271680, PIGR, C4BPB, CD55, ENSG00000289071, CD34, PLXNA2, ENSG00000231648, MIR205HG, G0S2, HSD11B1, ENSG00000203706, RNU5A-8P, RCOR3,
TRAF5, AC105275.2, NTRAS, NEK2, NEK2-DT, AC096637.1, PPP2R5A, NENF, LOC105372906, AC092803.1, AC092803.4, FLVCR1, FLVCR1-DT, RPS6KC1, AL592402.1, ESRRG, RRP15, TGFB2, ENSG00000232480, LINC02869, LYPLAL1, LYPLAL1-DT, EPRS1, IARS2, ENSG00000231529,
MARK1, C1orf115, MTARC1, ENSG00000286231, LINC02817, RNU6-403P, HHIPL2, FAM177B, DISP1, CAPN8, ENSG00000236773, DEGS1, WDR26, CNIH3, CNIH3-AS2, DNAH14, ENSG00000234476, AC092811.1, ENSG00000289602, SRP9, TMEM63A, MIR6741, PYCR2, ENSG00000255835, AL117348.1,
ENSG00000272562, LINC01703, MIXL1, LIN9, ENSG00000287627, STUM, ITPKB, COQ8A, JMJD4, SNAP47, LOC105373289, ARF1, ENSG00000224566, GUK1, IBA57, RNF187, ENSG00000279306, RNA5SP18, RHOU, TMEM78, RAB4A, RAB4A-AS1, CCSAP, NUP133, ENSG00000223635,
URB2, TAF5L, GALNT2, PGBD5, LOC124904546, C1orf198, ENSG00000223393, TTC13, ARV1, FAM89A, RNU5A-5P, MAP10, NTPCR, PCNX2, ENSG00000251508, AL360006.1, KCNK1, ENSG00000289305, AL122008.1, RPS15P2, AL355472.2, AL355472.3, AL161640.1, AL160408.4, ENSG00000282097,
ENSG00000286263, TOMM20, SNORA14B, LYST, AL139161.1, NID1, GPR137B, LOC105373223, AL359764.2, AL359764.3, EXO1, ENSG00000288723, LINC02774, ENSG00000289055, ADSS2, HNRNPU, BX323046.1, DRC8, ENSG00000272195, KIF26B, CHCHD4P5, RPL7AP82, AHCTF1, LINC02897, ENSG00000290683,
ZNF496, SH3BP5L, MIR3124, ZNF692-DT, IDI1, PFKP, AL139280.1, ENSG00000289882, ENSG00000289994, AC025822.2, ENSG00000233117, MANCR, AKR1E2, AKR1C1, AKR1C3, LOC124900291, ENSG00000288922, LOC105376380, ASB13, TASOR2, FBH1, ANKRD16, ENSG00000232807, IL15RA, LINC02649,
LOC107984202, PRKCQ, PRKCQ-AS1, LINC00707, ENSG00000285988, ITIH2, TAF3, AL390294.1, GATA3, ENSG00000236420, USP6NL, ENSG00000289920, SEC61A2, ENSG00000289395, RNU6ATAC39P, CCDC3, AL355870.1, BEND7, ENSG00000227175, HSPA14, MSANTD7, DCLRE1C, ENSG00000237470, NMT2, TRDMT1,
VIM, HACD1, SLC39A12, SKIDA1, DNAJC1, ENSG00000279631, PIP4K2A, ARMC3, MSRB2, C10orf67, C10orf67-AS1, ENSG00000279029, ARHGAP21, PRTFDC1, AL512598.1, ENSG00000285859, THNSL1, ABI1, ANKRD26, RNU2-24P, ENSG00000215409, RAB18, ENSG00000285737, AL355501.1, RNU6-1067P,
BAMBI, ENSG00000232624, AL355376.1, RNA5SP308, ENSG00000290014, SVIL, ENSG00000289386, ENSG00000288874, ZNF438, AL359546.1, ZEB1, LOC124906892, HMGB1P7, KIF5B, ENSG00000233825, CCDC7, ENSG00000286409, ENSG00000228816, ENSG00000233387, CUL2, FZD8, ENSG00000288893, ZNF248, ENSG00000236514, ZNF37A,
ENSG00000283930, LOC441666, ENSG00000270762, ENSG00000259869, CSGALNACT2, CSGALNACT2-DT, SNORD3J, ENSG00000226808, RASSF4, TMEM72-AS1, AL353801.3, WASHC2C, ENSG00000290460, PARGP1, TIMM23, NCOA4, MSMB, GLUD1P2, BMS1P1, ZNF488, ENSG00000254929, FRMPD2, ARHGAP22, AL138760.1, TIMM23B-AGAP6,
TIMM23B, PARG, WASHC2A, WASHC2EP, A1CF, CSTF2T, DKK1, PRKG1-AS1, MBL2, ENSG00000227121, ENSG00000233805, ZWINT, LOC124902546, IPMK, ANK3, AL592430.2, ENSG00000289834, ARID5B, RTKN2, ZNF365, LOC283045, AC067751.1, JMJD1C, RPL21P92, DNAJC12,
SIRT1, MYPN, ATOH7, SLC25A16, TET1, ENSG00000221184, STOX1, SUPV3L1, HK1, TACR2, TSPAN15, COL13A1, LOC124902444, SAR1A, ENSG00000229097, NODAL, SGPL1, ENSG00000289738, PCBD1, AC073176.2, LOC105378353, C10orf105, CDH23, PSAP, ENSG00000289592,
DDIT4, DDIT4-AS1, MICU1, P4HA1, ECD, FAM149B1, MRPS16, ENSG00000227540, PPP3CB, PPP3CB-AS1, AC073389.1, BMS1P4-AGAP5, GLUD1P3, BMS1P4, ENSG00000290737, CHCHD1, ENSG00000288823, ZSWIM8, PLAU, ADK, AP3M1, AC063962.1, KAT6B, ZNF503-AS1, AL731568.1,
ENSG00000277981, RN7SL284P, POLR3A, AL356753.1, ZMIZ1-AS1, ZMIZ1, PPIF, ZCCHC24, SFTPA2, DPY19L2P5, TMEM254, ENSG00000230091, LINC00857, DYDC2, TSPAN14, ENSG00000226659, NRG3, CERNA2, ENSG00000280134, ENSG00000278333, GRID1-AS2, AL844892.2, WAPL, WAPL-DT, ENSG00000281974,
SNCG, MMRN2, ENSG00000271880, ENSG00000272734, AL136982.7, ENSG00000271573, SHLD2, GLUD1, NUTM2A-AS1, LINC00863, AL138767.2, AL138767.1, PAPSS2, ATAD1, CFL1P1, PTEN, ANKRD22, FAS, ACTA2, ENSG00000275693, IFIT5, KIF20B, AL157400.3, FGFBP3, FGFBP3-AS1,
BTAF1, HHEX, EXOC6, AL358613.2, RNA5SP323, SLC35G1, CYP2C18, ENSG00000234026, ALDH18A1, BLNK, PIK3AP1, FRAT1, MMS19, UBTD1, MORN4, PI4K2A, MARVELD1, ZFYVE27, GOLGA7B, GOLGA7B-DT, R3HCC1L, GOT1, GOT1-DT, ENSG00000260475, CPN1,
ERLIN1, SCD, ENSG00000231188, NDUFB8, ENSG00000255339, HIF1AN, SLF2, AL138762.1, MRPL43, TWNK, LZTS2, KAZALD1, FGF8, KCNIP2, LDB1, PPRC1, NOLC1, ELOVL3, PITX3, FBXL15, CUEDC2, C10orf95, C10orf95-AS1, ACTR1A, SUFU,
TRIM8, CNNM2, LOC107984265, PCGF6, CALHM3, NEURL1, NEURL1-AS1, ENSG00000289972, SH3PXD2A-AS1, SH3PXD2A, STN1, LOC102724351, ENSG00000289744, COL17A1, CFAP43, GSTO2, MIR4482, ITPRIP, XPNPEP1, ADD3, ADD3-AS1, AL360182.2, LOC105378482, DUSP5, PDCD4,
ENSG00000203497, ZDHHC6, VTI1A, AL158212.5, LOC103344931, ENSG00000233547, HABP2, PLEKHS1, ENSG00000288933, NHLRC2, DCLRE1A, RNU6-709P, CCDC186, MIR2110, ENSG00000230165, AFAP1L2, ABLIM1, HSPA12A, ENO4, MIR3663HG, MIR3663, PDZD8, AL513324.1, PRLHR, CACUL1,
ENSG00000213574, DENND10, PRDX3, ENSG00000228485, RGS10, BAG3, INPP5F, RN7SL846P, MCMBP, ENSG00000289966, SEC23IP, ENSG00000227307, FGFR2, C10orf88, BUB3, CHST15, OAT, AL731577.2, ENSG00000289280, ZRANB1, EDRF1, AL158835.2, FANK1, FANK1-AS1, AL589787.2,
LINC00601, ENSG00000287326, MKI67, LOC124902559, FP565171.1, PPP2R2D, JAKMIP3, AL451069.2, ENSG00000226900, ENSG00000224758, ENSG00000232903, LINC01168, ENSG00000289039, ENSG00000289633, ADAM8, PRAP1, FUOM, ECHS1, AL360181.4, PAOX, IFITM1, ENSG00000251661, PKP3, RNH1, LOC124906938,
HRAS, LRRC56, RASSF7, LMNTD2, MIR210, MIR210HG, PHRF1, DEAF1, PIDD1, PNPLA2, CD151, CHID1, RNU6-1025P, MUC5B, DUSP8, KRTAP5-AS1, KRTAP5-4, KRTAP5-5, ENSG00000230834, MIR7847, IGF2, SLC67A1, CARS1, AC108448.3, FAM86GP,
STIM1, STIM1-AS1, AC090587.2, MIR4687, TRIM68, TRIM34, TRIM5, TRIM22, OR52N2, FHIP1B, CNGA4, LOC101927825, CAVIN3, SMPD1, TRIM3, MRPL17, ENSG00000291143, ZNF215, AC087280.2, ZNF214, NLRP14, SYT9, SYT9-AS1, LMO1, SNORA3A,
SNORA3B, ZNF143, ZNF143-AS1, ENSG00000289518, RPL21P97, SBF2-AS1, LOC101928008, ENSG00000254554, LYVE1, IRAG1-AS1, EIF4G2, KC877392.1, USP47, ENSG00000255400, MICAL2, AC013549.3, RASSF10, ENSG00000254670, AC013762.1, ENSG00000255018, FAR1, ENSG00000254791, LINC02683, RRAS2, COPB1,
PSMA1, ENSG00000256206, CYP2R1, CALCP, SOX6, C11orf58, RPS13, PIK3C2A, KCNJ11, SAAL1, ENSG00000255254, SAA3P, SAA4, LDHA, ENSG00000256464, TMEM86A, ZDHHC13, ENSG00000255270, ENSG00000270607, NAV2-AS3, ENSG00000279266, HTATIP2, PRMT3, ENSG00000171714, GAS2,
ANO3, LGR4, LGR4-AS1, BDNF, KIF18A, METTL15, LINC02742, MPPED2, DNAJC24, DCDC1, RCN1, WT1-AS, WT1, ENSG00000278822, EIF3M, QSER1, TCP11L1, CSTF3, CSTF3-DT, AL049629.1, CD59, FBXO3, LINC02722, LMO2, ENSG00000220204,
EHF, PDHX, ENSG00000255443, IFTAP, RAG2, C11orf96, CD82, ENSG00000255267, LINC02716, LOC101928894, ENSG00000289990, DGKZ, MDK, CHRM4, CSTPP1, NR1H3, ACP2, SLC39A13-AS1, AC090559.2, CELF1, KF459542.1, MTCH2, CNOT12, SSRP1, RTN4RL2,
AP002893.1, ENSG00000254601, OR9Q1, LOC100422398, ENSG00000288788, LOC102723575, OR10Y1P, STX3, MRPL16, TCN1, MS4A8, SLC15A3, CD6, VPS37C, LRRC10B, MIR4488, AP003559.1, SYT7, MYRF, MIR1908, LINC02733, AP003306.1, ASRGL1, AP003306.2, AP003064.2,
EEF1G, ENSG00000289562, MTA2, B3GAT3, GANAB, SNORA57, CSKMT, ENSG00000255432, C11orf98, ZBTB3, TAF6L, AP001160.2, TMEM223, MIR6514, STX5, STX5-DT, RNU2-2, SLC3A2, SLC22A10, SLC22A9, LGALS12, PLAAT4, PLAAT3, ENSG00000270269, ATL3,
SPINDOC, ENSG00000256280, MACROD1, DNAJC4, VEGFB, AP001453.1, CCDC88B, LOC102723878, RPS6KA4, SLC22A12, RASGRP2, SF1, ENSG00000269038, CDC42BPG, EHD1, RPS16P6, PPP2R5B, ENSG00000270775, TM7SF2, AP003068.1, ZNHIT2, AP003068.3, ENSG00000278952, SPDYC, CAPN1,
CAPN1-AS1, LOC105369344, AP000944.1, FRMD8, ENSG00000290057, ENSG00000277599, ENSG00000289259, ENSG00000290061, LTBP3, ENSG00000279093, EHBP1L1, ENSG00000289339, SIPA1, RELA, KAT5, RNASEH2C, AP5B1, OVOL1, C11orf68, DRAP1, TSGA10IP, SART1, GAL3ST3, RAB1B, ENSG00000289560,
ENSG00000254596, ENSG00000256349, ZDHHC24, ACTN3, RBM14, RBM14-RBM4, RBM4, ANKRD13D, AP003419.2, CLCF1, ENSG00000256514, AP003419.3, RAD9A, PPP1CA, TBC1D10C, CORO1B, GPR152, CABP4, AIP, GSTP1, TBX10, ACY3, ALDH3B2, FAM86C2P, UNC93B1,
ALDH3B1, TCIRG1, ENSG00000289908, LRP5, PPP6R3, TPCN2, MYEOV, LINC02747, CCND1, AP003555.1, PPFIA1, ENSG00000255539, DHCR7, DHCR7-DT, KRTAP5-7, ALG1L9P, IL18BP, MIR3165, FOLR1, AP000593.4, ENSG00000255672, CLPB, LOC105369376, LINC01537, ATG16L2,
ENSG00000285693, AP002761.2, P2RY2, LOC124902709, P2RY6, ARHGEF17, ARHGEF17-AS1, RELT, ENSG00000256448, FAM168A, PLEKHB1, MRPL48, DNAJB13, ENSG00000256098, PGM2L1, AP001372.1, AP001085.1, MIR548AL, KCNE3, ENSG00000254974, RPL36AP38, RN7SL239P, SLCO2B1, KLHL35, GDPD5,
AP002815.1, ENSG00000255326, MOGAT2, EMSY, EMSY-DT, AP003119.3, B3GNT6, CAPN5, MYO7A, ENSG00000255115, ALG8, KCTD21-AS1, USP35, KCTD21, NARS2, PRCP, DDIAS, RAB30, RAB30-DT, ANKRD42-DT, CCDC90B, ENSG00000255234, CCDC89, SYTL2, CCDC83,
ENSG00000279742, AP003128.1, RNU6-560P, ENSG00000254727, ENSG00000254733, AP003059.2, FZD4, FZD4-DT, TMEM135, RAB38, NAALAD2, ENSG00000261645, SLC36A4, ENSG00000278953, CEP295, VSTM5, PANX1, AP000943.1, ENSG00000255666, SRSF8, ENDOD1, MAML2, ARHGAP42-AS1, ANGPTL5, CFAP300,
AP001527.1, ENSG00000270868, TMEM123-DT, MMP7, MMP10, MMP13, CASP4LP, CASP5, AASDHPPT, KBTBD3, GUCY1A2, ALKBH8, SLC35F2, CUL5, AP003307.1, POGLUT3, EXPH5, DDX10, ENSG00000289465, RDX, ENSG00000290078, POU2AF3, LOC100132078, HOATZ, SIK2,
PPP2R1B, ALG9, CFAP68, FDXACB1, ENSG00000258529, CRYAB, DIXDC1, DLAT, RNU6-893P, IL18, TEX12, BCO2, ENSG00000213234, RNU6-1107P, NXPE2, AP000462.1, CADM1, AP003174.1, ZPR1, LNC-RHL1, SIK3, AP000936.1, PCSK7, RNF214, BACE1,
FXYD6-AS1, TMPRSS13, SMIM35, JAML, MPZL3, CD3D, AP001267.4, IFT46, ENSG00000255239, DDX6, AP004609.3, BCL9L, MIR4492, CENATAC, ENSG00000255121, HYOU1, VPS11, LOC124902769, HMBS, H2AX, ENSG00000289124, C2CD2L, NLRX1, CBL, MCAM

Transcription factor: ELF3 (E74 like ETS transcription factor 3)
